SERPINB5 (Homo sapiens): relations recorded in curated interaction databases

SERPINB5 interacts with ACAD9 (IntAct/BioGRID) [PMID 28514442, 33961781]; ACTA2 (BioGRID) [PMID 24981860]; ADA (BioGRID) [PMID 26344197]; AKT1 (IntAct/BioGRID) [PMID 25640309]; ALDH2 (IntAct/BioGRID) [PMID 26186194, 28514442, 33961781]; ATF2 (BIND) [PMID 15546613]; ATIC (BioGRID) [PMID 16049007]; BASP1 (BioGRID) [PMID 16049007]; BCAR3 (IntAct/BioGRID) [PMID 25640309]; BLMH (BioGRID) [PMID 24981860]; BRD4 (BioGRID) [PMID 32416067]; C11orf54 (BioGRID) [PMID 26344197]; CALML5 (BioGRID) [PMID 24981860]; CASP14 (BioGRID) [PMID 24981860]; CASP8 (IntAct/BioGRID) [PMID 25640309]; CBFB (IntAct/BioGRID) [PMID 26186194, 28514442]; CCDC82 (IntAct/BioGRID) [PMID 28514442, 33961781]; CCNYL1 (IntAct/BioGRID) [PMID 28514442, 33961781]; CDK15 (IntAct/BioGRID) [PMID 28514442, 33961781]; CGAS (BioGRID) [PMID 33961781]; COL1A2 (BioGRID) [PMID 11788595]; CPLX3 (IntAct/BioGRID) [PMID 28514442, 33961781]; CTSD (BioGRID) [PMID 24981860]; CUL9 (BioGRID) [PMID 31343991]; CXorf66 (BioGRID) [PMID 33961781].
SERPINB5 interacts with DDX19B (IntAct/BioGRID) [PMID 26186194, 28514442]; DDX46 (IntAct/BioGRID) [PMID 26186194, 28514442]; E2F1 (BIND) [PMID 11799066, 11799067]; E2F4 (BIND) [PMID 11799066, 11799067, 15525513]; EBF2 (BioGRID) [PMID 33961781]; EEF1A1 (BioGRID) [PMID 11788595]; EGFR (IntAct/BioGRID) [PMID 34591612]; EIF2A (IntAct/BioGRID) [PMID 26186194, 28514442, 33961781]; EIF2S2 (BioGRID) [PMID 26186194]; ESR1 (IntAct/BioGRID) [PMID 25640309]; FAM227B (BioGRID) [PMID 33961781]; FANCD2 (BioGRID) [PMID 31180492]; FBXL4 (IntAct/BioGRID) [PMID 28514442, 33961781]; FBXO3 (BioGRID) [PMID 33961781]; FBXO32 (BioGRID) [PMID 21725612]; FBXO6 (BioGRID) [PMID 32409323]; FCF1 (IntAct/BioGRID) [PMID 28514442, 33961781]; FNDC1 (BioGRID) [PMID 33961781]; FRMD1 (IntAct/BioGRID) [PMID 28514442, 33961781]; FTH1 (BioGRID) [PMID 33961781]; GDF5 (IntAct/BioGRID) [PMID 28514442, 33961781]; GLOD4 (BioGRID) [PMID 26344197]; GOLGA4 (BioGRID) [PMID 16049007]; GOT1 (BioGRID) [PMID 33961781]; GPBP1 (IntAct/BioGRID) [PMID 28514442, 33961781].
SERPINB5 interacts with GPR18 (IntAct/BioGRID) [PMID 26186194, 28514442, 33961781]; GSTM3 (BioGRID) [PMID 16049007]; GSTO1 (BioGRID) [PMID 16049007]; GUCY1A1 (BioGRID) [PMID 33961781]; HABP2 (BioGRID) [PMID 35831314]; HCN1 (BioGRID) [PMID 33961781]; HDAC1 (BioGRID) [PMID 16049007, 16982778]; HDAC9 (BioGRID) [PMID 33961781]; HDGFL2 (IntAct/BioGRID) [PMID 26186194, 28514442]; HDLBP (BioGRID) [PMID 26186194]; HMGCS1 (IntAct/BioGRID) [PMID 26186194, 28514442, 33961781]; HSF2 (BioGRID) [PMID 33961781]; HSP90AA1 (BioGRID) [PMID 16049007]; HSP90AB1 (BioGRID) [PMID 16049007]; HSPA5 (BioGRID) [PMID 16049007]; HSPA8 (BioGRID) [PMID 32687490]; IL31RA (IntAct/BioGRID) [PMID 28514442, 33961781]; ISG15 (BioGRID) [PMID 16009940]; ITPA (BioGRID) [PMID 26344197]; IVL (BioGRID) [PMID 24981860]; JADE1 (IntAct/BioGRID) [PMID 24981860]; JUN (BIND) [PMID 15546613]; KAT7 (BioGRID) [PMID 24981860]; KHDC4 (IntAct/BioGRID) [PMID 28514442, 33961781]; KHDRBS3 (BioGRID) [PMID 21725612].
SERPINB5 interacts with KIF3A (IntAct/BioGRID) [PMID 28514442, 33961781]; KIR3DS1 (IntAct/BioGRID) [PMID 26186194, 28514442, 33961781]; KLHL11 (BioGRID) [PMID 33961781]; KRAS (IntAct/BioGRID) [PMID 25640309]; LACC1 (IntAct/BioGRID) [PMID 26186194, 27478939, 28514442, 33961781]; LGALS7 (BioGRID) [PMID 24981860]; LGALS7B (BioGRID) [PMID 24981860]; LRRC10 (BioGRID) [PMID 33961781]; LRRFIP1 (BioGRID) [PMID 16049007]; MAPK9 (IntAct/BioGRID) [PMID 26186194, 28514442, 33961781]; MDH1 (BioGRID) [PMID 16049007]; MMP14 (BioGRID) [PMID 33961781]; MRPL38 (BioGRID) [PMID 33961781]; MT1H (BioGRID) [PMID 11788595]; MYC (BIND) [PMID 15856024]; NAA50 (IntAct/BioGRID) [PMID 26186194, 28514442, 33961781]; NARS1 (BioGRID) [PMID 26186194]; NHLRC2 (BioGRID) [PMID 31594818]; NKAIN3 (BioGRID) [PMID 33961781]; NR3C1 (BioGRID) [PMID 31182584]; OR13C3 (BioGRID) [PMID 33961781]; OR2A4 (BioGRID) [PMID 33961781]; PALB2 (IntAct/BioGRID) [PMID 25640309]; PDE4DIP (IntAct/BioGRID) [PMID 28514442, 33961781]; PFDN5 (BioGRID) [PMID 33961781].
SERPINB5 interacts with PKP1 (BioGRID) [PMID 24981860]; PLAUR (BioGRID) [PMID 16618739]; PLS1 (IntAct/BioGRID) [PMID 26186194, 28514442, 33961781]; POF1B (BioGRID) [PMID 24981860]; POLR2A (BIND) [PMID 15899964]; PPIF (BioGRID) [PMID 16049007]; PPIL3 (BioGRID) [PMID 26344197]; PPP2R2B (BioGRID) [PMID 33961781]; PRDX6 (BioGRID) [PMID 26344197]; PRSS21 (IntAct) [PMID 20211623]; PTBP1 (BioGRID) [PMID 34133714]; PTDSS1 (BioGRID) [PMID 33961781]; PYHIN1 (BioGRID) [PMID 26186194]; PYM1 (BioGRID) [PMID 33961781]; RAB11B (IntAct/BioGRID) [PMID 26186194, 28514442]; RAB9B (BioGRID) [PMID 26186194]; RANBP3 (BioGRID) [PMID 24981860]; RAP1BL (IntAct) [PMID 28514442]; RB1 (BIND) [PMID 12391156]; RBL2 (BIND) [PMID 15525513]; RBM24 (IntAct/BioGRID) [PMID 26186194, 28514442, 33961781]; REXO2 (BioGRID) [PMID 35831314]; RHOA (BioGRID) [PMID 26186194, 33961781]; RIPPLY3 (BioGRID) [PMID 33961781]; SERPINB3 (BioGRID) [PMID 24981860].
SERPINB5 interacts with SF3A1 (BioGRID) [PMID 26186194]; SFN (BioGRID) [PMID 24981860]; SGO2 (BioGRID) [PMID 26186194, 33961781]; SLX4 (IntAct) [PMID 19596235]; SMAD4 (IntAct/BioGRID) [PMID 25640309]; SNX3 (IntAct/BioGRID) [PMID 28514442]; SOD1 (BioGRID) [PMID 26344197]; SOX2 (BioGRID) [PMID 34732716]; SRRT (BioGRID) [PMID 33961781]; SSUH2 (BioGRID) [PMID 33961781]; ST6GALNAC6 (BioGRID) [PMID 33961781]; STK11 (IntAct/BioGRID) [PMID 25640309, 33961781]; STX17 (BioGRID) [PMID 33961781]; SYT16 (IntAct/BioGRID) [PMID 28514442, 33961781]; TAF1 (BIND) [PMID 15899964, 15988478]; TANK (IntAct/BioGRID) [PMID 30561431]; TBC1D22B (IntAct/BioGRID) [PMID 28514442, 33961781]; TBP (BioGRID) [PMID 16049007]; TEX14 (IntAct/BioGRID) [PMID 32707033]; TIFAB (IntAct) [PMID 32101751]; TKT (BioGRID) [PMID 11788595]; TPI1 (BioGRID) [PMID 26344197]; TREX2 (BioGRID) [PMID 33961781]; TRIM21 (BioGRID) [PMID 32005234]; UBA6 (BioGRID) [PMID 26186194].
SERPINB5 interacts with UCHL5 (BioGRID) [PMID 21800051]; UGT1A10 (BioGRID) [PMID 26186194]; VRK1 (IntAct/BioGRID) [PMID 26186194, 28514442, 33961781]; WWOX (BioGRID) [PMID 24550385]; XRCC3 (IntAct/BioGRID) [PMID 25640309]; ZBTB17 (BIND) [PMID 15856024]; ZC3H11A (IntAct/BioGRID) [PMID 26186194, 28514442]; ZC3HC1 (BioGRID) [PMID 33961781]; ZRANB2 (IntAct/BioGRID) [PMID 26186194, 28514442]; ZYX (BioGRID) [PMID 33961781].